# LINC01752

Organism: Homo sapiens
Source: Enrichr library lncHUB lncRNA Co-Expression
Set type: genes whose expression correlates most with the named gene across public RNA-seq samples
Resource: https://amp.pharm.mssm.edu/lnchub/

Genes (100):
ABHD17C, ADORA2B, ANKRD40CL, ATP1B3, ATP2C2, ATP8B1, BEST2, BEST4, BTNL3, CA1, CA7, CASP5, CASP7, CBLC, CD9, CDC42EP5, CDX1, CDX2, CEACAM7, CHP2, CKMT1A, CKMT1B, CLCA4, CORO2A, COXFA4L3,
DQX1, ETHE1, FAM3D, FERMT1, FFAR4, FUT3, FUT5, FXYD3, GGT6, GPA33, GPR15LG, GPX2, GSKIP, GUCA2A, HDAC1, HOXA13, HOXB13, ISX, JAG1, KLF4, KLF5, KRTCAP3, LAD1, LGALS4, LRATD1,
LYPD8, MARVELD3, METAP1, MS4A12, NANS, NIPAL2, NRARP, NXPE1, NXPE4, OTOP2, P2RY1, PHGR1, PIGZ, PKP3, PLEKHG6, PPP1R14D, PRAC1, PRAC2, PSMD7, PTK6, RAPGEFL1, RHBDL2, SACK1F, SDCBP2, SH3RF2,
SLC26A3, SLC44A4, SMIM31, SQOR, ST6GALNAC1, STAP2, STX19, STYK1, TDP2, TMEM141, TMEM236, TMEM238L, TMEM54, TMIGD1, TMPRSS4, TP63, TRPM6, TSPAN1, TSPO, TTC22, TUBAL3, TXN, VIPR1, ZG16, ZNF575
